GO term: A1 adenosine receptor binding
Species: Gallus gallus
Database: Gene Ontology annotations
Description: Binding to an A1 adenosine receptor.
Identifier: GO:0031686
Parent terms: is a adenosine receptor binding
Aspect: molecular function
Evidence codes: IBA biological aspect of ancestor

Genes annotated directly (2):
- P2RY1 (purinergic receptor P2Y1): enables, IBA
- P2RY2 (purinergic receptor P2Y2): enables, IBA
